Organism: Homo sapiens
Source: Alliance of Genome Resources disease annotations
Evidence codes: IAGP association of genotype and phenotype

Associated genes (1):
- AKT1 (AKT serine/threonine kinase 1): implicated, IAGP

Disease: Cowden syndrome 6
A Cowden syndrome that has material basis in heterozygous mutation in the AKT1 gene on chromosome 14q32.3.
Identifier: DOID:0081002
Synonyms: Cowden disease 6; CWS6
Parent terms: is a autosomal dominant disease; is a Cowden syndrome
